# cytoplasmic side of plasma membrane

Organism: Saccharomyces cerevisiae S288C
Source: Gene Ontology annotations
Aspect: cellular component
Evidence codes: IBA biological aspect of ancestor; IDA direct assay

The leaflet of the plasma membrane that faces the cytoplasm, including any protein embedded in, attached to, or peripherally associated with it.

Genes annotated directly (8):
- ENO2 (phosphopyruvate hydratase ENO2): located in, IDA PMID:16544286
- FAT1 (long-chain fatty acid transporter FAT1): is active in, IBA | located in, IDA PMID:17679730
- KIN1 (serine/threonine protein kinase KIN1): located in, IDA PMID:8020610
- RGS2 (GTPase-activating protein RGS2): is active in, IBA
- RIM8 (Rim8p): located in, IDA PMID:20028738
- SNF7 (ESCRT-III subunit protein SNF7): is active in, IBA
- SST2 (GTPase-activating protein SST2): is active in, IBA
- STP22 (ubiquitin-binding ESCRT-I subunit protein STP22): located in, IDA PMID:20028738

Further genes annotated to more specific terms (4):
- STE18 (Ste18p)
- GPA2 (guanine nucleotide-binding protein subunit alpha)
- STE4 (G protein subunit beta)
- GPA1 (guanine nucleotide-binding protein subunit alpha)

Identifier: GO:0009898
Synonyms: internal leaflet of plasma membrane; internal side of plasma membrane
Parent terms: is a cytoplasmic side of membrane; part of plasma membrane
Child terms with annotated genes: extrinsic component of cytoplasmic side of plasma membrane (4)
